Organism: Homo sapiens
Source: Harmonizome dataset GeneRIF Biological Term Annotations
Set type: biological term
Association: gene-biological term associations from literature-supported statements describing functions of genes
Measurement: association by literature curation

Genes (8):
- MAPK1 (mitogen-activated protein kinase 1)
- NR1I2 (nuclear receptor subfamily 1 group I member 2)
- MAPK3 (mitogen-activated protein kinase 3)
- CYP27A1 (cytochrome P450 family 27 subfamily A member 1)
- TRPV6 (transient receptor potential cation channel subfamily V member 6)
- COPS2 (COP9 signalosome subunit 2)
- CYP24A1 (cytochrome P450 family 24 subfamily A member 1)
- VDR (vitamin D receptor)

Gene list: cyp24
